Organism: Caenorhabditis elegans
Source: WormEnrichr library GO Biological Process 2018
Set type: genes annotated to a Gene Ontology biological process

Genes (16):
acr-12 acr-2 acr-3 ftn-1 ftn-2 nhx-1 nhx-2 nhx-3 nhx-4 nhx-5 nhx-6 nhx-8 nhx-9 pbo-4 unc-38 unc-63

Set: inorganic cation import across plasma membrane (GO:0098659)
